# transferase activity

Organism: Gallus gallus
Source: Gene Ontology annotations
Aspect: molecular function
Further genes annotated only to more specific terms: 1397
Evidence codes: IBA biological aspect of ancestor; IEA electronic annotation; ISS sequence or structural similarity

Catalysis of the transfer of a group, e.g. a methyl group, glycosyl group, acyl group, phosphorus-containing, or other groups, from one compound (generally regarded as the donor) to another compound (generally regarded as the acceptor). Transferase is the systematic name for any enzyme of EC class 2.

Genes annotated directly (2):
- ST6GALNAC2L (ST6 N-acetylgalactosaminide alpha-2,6-sialyltransferase 2 like): enables, IBA
- TAOK3 (TAO kinase 3): enables, IEA; ISS

Genes annotated directly: enables, IEA (580):
A0A3Q2UC66, A0A3Q2UIC2, A0A3Q2UPW6, A0A3Q3A7P9, A0A8V0WZG5, A0A8V0X0A7, A0A8V0X1Q9, A0A8V0X4S9, A0A8V0X4T8, A0A8V0X5M5, A0A8V0X5X9, A0A8V0X645, A0A8V0X6B7, A0A8V0X6E3, A0A8V0X712, A0A8V0X900, A0A8V0XDV3, A0A8V0XEA3, A0A8V0XHQ0, A0A8V0XIR6, A0A8V0XIV5, A0A8V0XJ57, A0A8V0XJ92, A0A8V0XLS0, A0A8V0XNF0,
A0A8V0XQW6, A0A8V0XSC3, A0A8V0XSX5, A0A8V0XT59, A0A8V0XT67, A0A8V0XTV7, A0A8V0XU25, A0A8V0XUQ8, A0A8V0XUS9, A0A8V0XVL7, A0A8V0XW86, A0A8V0XWV7, A0A8V0XX97, A0A8V0XXE2, A0A8V0XYS0, A0A8V0XYS6, A0A8V0XZ87, A0A8V0XZB9, A0A8V0XZV9, A0A8V0Y058, A0A8V0Y0T7, A0A8V0Y114, A0A8V0Y1X7, A0A8V0Y2K9, A0A8V0Y3V3,
A0A8V0Y419, A0A8V0Y8C3, A0A8V0Y8J2, A0A8V0Y990, A0A8V0Y9F3, A0A8V0Y9Z3, A0A8V0YA78, A0A8V0YA88, A0A8V0YBF1, A0A8V0YDQ5, A0A8V0YEQ8, A0A8V0YET1, A0A8V0YEU5, A0A8V0YEU7, A0A8V0YEY6, A0A8V0YFA1, A0A8V0YFZ5, A0A8V0YG44, A0A8V0YI70, A0A8V0YIQ4, A0A8V0YIX1, A0A8V0YJC3, A0A8V0YKF4, A0A8V0YKI3, A0A8V0YL38,
A0A8V0YLT9, A0A8V0YLW0, A0A8V0YME6, A0A8V0YMG2, A0A8V0YNK3, A0A8V0YNX5, A0A8V0YQW0, A0A8V0YQY6, A0A8V0YRP7, A0A8V0YTQ0, A0A8V0YU79, A0A8V0YXK2, A0A8V0Z7W3, A0A8V0Z880, A0A8V0ZAU2, A0A8V0ZF08, A0A8V0ZH10, A0A8V0ZIJ1, A0A8V0ZIN8, A0A8V0ZN40, A0A8V0ZRF6, A0A8V0ZRX3, A0A8V0ZRZ0, A0A8V0ZSY6, A0A8V0ZUP5,
A0A8V0ZUU8, A0A8V0ZUX4, A0A8V0ZV91, A0A8V1A1B0, A0A8V1A2Z1, A0A8V1A6P0, A0A8V1AAV0, A0A8V1ACL2, A0A8V1AH12, A0A8V1AH72, AAK1, AATK, ABL1, ABL2, ACVR1B, ACVR1C, ACVRL1, ADPGK, AGK, AKT1, AKT3, ALAS1, ALK, ANKK1, ATM,
ATR, ATVR1, AURKB, AXL, BCKDK, BHMT2, BMP2K, BMPR1A, BMPR1B, BMX, BRAF, BRSK1, BTK, BUB1, CAMK1D, CAMK1G, CAMK2A, CAMK2B, CAMK2D, CAMK2G, CAMK4, CAMK4L, CAMKK1, CAMKK2, CASK,
CDC2L1, CDC42BPA, CDC42BPB, CDC7, CDK1, CDK10, CDK12, CDK13, CDK14, CDK15, CDK17, CDK18, CDK19, CDK2, CDK3, CDK5, CDK5RAP1, CDK6, CDK7, CDK8, CDK9, CDKAL1, CDKL1, CDKL2, CDKL5,
CERK, CERKL, CHEK2, CIT, CLK1, CLK2, CLK3, CLK4, CSF1R, CSK, CSNK1D, CSNK1E, CSNK1G2, CSNK2A1, CWF19L1, DAPK1, DAPK2, DAPK3, DCAKD, DCLK1, DCLK2, DCLK3, DDR1, DDR2, DDR2L,
DGKA, DGKB, DGKD, DGKE, DGKG, DGKH, DGKI, DGKK, DGKQ, DGKZ, DLG1, DLG2, DLG3, DLG5, DOT1L, DSTYK, DYRK1A, DYRK3, EGFR, EIF2AK1, EIF2AK2, EIF2AK3, EIF2AK4, EPHA1, EPHA2,
EPHA3, EPHA4, EPHA5, EPHA6, EPHA7, EPHA8, EPHB1, EPHB2, EPHB3, EPHB6, ERBB2, ERBB4, ERN1, ERN2, FASN, FER, FES, FGFR1, FGFR2, FGFR3, FGFR4, FLT1, FLT3, FLT4, FNTA,
FRK, FTCD, FYN, GAK, GCAT, GMPPA, GMPPB, GNPNAT1, GRK2, GRK4, GRK6, GRK7, GSK3A, HCK, HIPK1, HIPK2, HIPK3, HUNK, ICK, IGF1R, INSR, INSRR, ITK, JAK1, JAK2,
JAK3, KALRN, KAT14, KAT2A, KAT2B, KDR, KMT5A, KSR1, KSR2, KYAT1, LATS1, LATS2, LMTK2, LOC100857512, LOC100858386, LOC101750560, LOC107050147, LOC107050335, LOC107050692, LOC107052718, LOC107056278, LOC112530482, LOC121107320, LOC121108214, LOC121108905,
LOC121109412, LOC121110417, LOC420486, LOC426385, LOC770705, LRGUK, LRRK2, LTK, LYN, MAGI1, MAGI2, MAGI3, MAK, MAP2K1, MAP2K2, MAP2K3, MAP2K4, MAP2K5, MAP2K6, MAP3K1, MAP3K12, MAP3K13, MAP3K14, MAP3K15, MAP3K19,
MAP3K20, MAP3K4, MAP3K5, MAP3K6, MAP3K7, MAP3K8, MAP3K9, MAP4K4, MAPK10, MAPK3, MAPK8, MAPKAPK2, MAPKAPK3, MAPKAPK5, MARK1, MARK3, MAST2, MAST3, MAST4, MASTL, MATK, MCAT, MELK, MERTK, MET,
MKNK1, MKNK2, MLK4, MOK, MOS, MPP2, MPP3, MPP4, MPP5, MPP6, MPP7, MRPL2, MST1R, MTOR, MTR, MUSK, MYLK, MYLK2, MYLK3, MYLK4, MYLKSML, MYO18B, MYO3B, NAA10, NAA20,
NAA30, NAA40, NAA50, NAA60, NAT10, NAT8B, NAT8L, NEK1, NEK10, NEK11, NEK3, NEK4, NEK5, NEK6, NEK7, NEK8, NEK9, NIM1K, NLK, NRK, NTRK1, NTRK2, NTRK3, NUAK1, NUAK2,
OBSCN, PAK1, PAK2, PAK3, PARP1, PARP11, PARP12, PARP16, PARP3, PARP4, PARP6, PARP8, PARP9, PASK, PBK, PDGFRA, PDGFRB, PDIK1L, PDK1, PDK3, PDK4, PDPK1, PEAK1, PHKG1, PI4K2A,
PI4K2B, PI4KA, PI4KB, PIGG, PIGN, PIK3C2A, PIK3C2B, PIK3C2G, PIK3C3, PIK3CA, PIK3CB, PIK3CD, PIK3CG, PIK3R4, PIKFYVE, PIM1, PIM3, PINK1, PIP4K2A, PIP4K2B, PIP4K2C, PIP5K1A, PIP5K1B, PIP5K1C, PKN2,
PKN3, PLK1, PLK2, PLK3, PLK4, PRAG1, PRKAA1, PRKAA2, PRKACA, PRKACB, PRKCA, PRKCB, PRKCD, PRKCE, PRKCH, PRKCI, PRKCQ, PRKCZ, PRKD1, PRKD3, PRKDC, PRKG1, PRKG2, PRKX, PRPF4B,
PSKH1, PTAR1, PTK2, PTK2B, PTK6, PTK7, RET, RIPK1, RIPK2, RIPK4, ROCK1, ROCK2, ROR1, ROR2, ROS1, RPP40, RPS6KA1, RPS6KA2, RPS6KA3, RPS6KA6, RPS6KB1, RPS6KB2, RYK, SBK1, SBK2,
SBK3, SEPSECS, SETD6, SETD7, SETDB1, SGK2, SGK3, SGK494, SIK1, SIK2, SIK3, SLK, SMG1, SMS, SNRK, SPEG, SPHK1, SPTLC2, SPTLC3, SRC, SRM, SRPK1, SRPK2, STK10, STK11,
STK16, STK17A, STK17B, STK32A, STK32B, STK32C, STK35, STK36, STK38, STK38L, STK40, STYK1, TAOK1, TEC, TEK, TERT, TESK1, TESK2, TGFBR1, TGFBR2L, TIE1, TIPARP, TJP1, TJP2, TJP3,
TKFC, TLK1, TLK2, TNIK, TNK2, TNKS, TNKS2, TRIO, TRMU, TRPT1, TRRAP, TSR3, TSSK6, TSSK6L, TTK, TXK, TYK2, ULK1, ULK2, ULK3, VEGFRKDRL, VRK2, VRK3, WEE1, WEE2,
WNK1, WNK2, WNK4, ZAP1, ZAP70

Identifier: GO:0016740
Parent terms: is a catalytic activity
Child terms with annotated genes: transferase activity, transferring one-carbon groups (176); transketolase or transaldolase activity (3); acyltransferase activity (564); glycosyltransferase activity (230); transferase activity, transferring alkyl or aryl (other than methyl) groups (53); transferase activity, transferring nitrogenous groups (20); transferase activity, transferring phosphorus-containing groups (871); transferase activity, transferring sulphur-containing groups (67); selenotransferase activity (1); molybdopterin molybdotransferase activity (1); microtubule plus end polymerase activity (1); cholesterol-protein transferase activity (2); tRNA 5-taurinomethyluridine synthase activity (2)
